# TIE2 PATHWAY

Organism: Homo sapiens
Source: PTMsigDB
Category: NetPath pathway sites

Proteins with sites that go up (50):
- MAP3K14 (mitogen-activated protein kinase kinase kinase 14): T559 up
- MSN (moesin): T558 up
- ERBB2 (erb-b2 receptor tyrosine kinase 2): Y1222 up; Y1248 up
- MAP3K7 (mitogen-activated protein kinase kinase kinase 7): T187 up
- MAP3K11 (mitogen-activated protein kinase kinase kinase 11): S281 up; T277 up
- CRYAB (crystallin alpha B): S59 up
- TAX1BP1 (Tax1 binding protein 1): S593 up; S666 up
- RPS6KA5 (ribosomal protein S6 kinase A5): S376 up
- MAPK14 (mitogen-activated protein kinase 14): T180 up; Y182 up; PMID 20039412, 15590691, 17126905, 15550066, 15629137, 16982613 and 2 more
- NCF1 (neutrophil cytosolic factor 1): S345 up
- AKT1 (AKT serine/threonine kinase 1): S473 up; T308 up
- NOS3 (nitric oxide synthase 3): S1177 up
- MAP2K6 (mitogen-activated protein kinase kinase 6): S207 up
- MYL9 (myosin light chain 9): S20 up; T19 up
- TP53 (tumor protein p53): S15 up
- CHUK (component of inhibitor of nuclear factor kappa B kinase complex): S176 up; T23 up
- NR3C1 (nuclear receptor subfamily 3 group C member 1): S226 up
- PRKCA (protein kinase C alpha): T638 up
- RAF1 (Raf-1 proto-oncogene, serine/threonine kinase): S338 up
- NFKBIB (NFKB inhibitor beta): S19 up; S23 up
- TSC1 (TSC complex subunit 1): S487 up; S511 up
- HSPB1 (heat shock protein family B (small) member 1): S78 up
- TSC2 (TSC complex subunit 2): S939 up; T1462 up
- TNFRSF1A (TNF receptor superfamily member 1A): S381 up
- GLO1 (glyoxalase I): T107 up
- RDX (radixin): T564 up
- MAP3K5 (mitogen-activated protein kinase kinase kinase 5): S83 up
- PRKCD (protein kinase C delta): S645 up; T507 up
- TAB1 (TGF-beta activated kinase 1 (MAP3K7) binding protein 1): S423 up
- JUN (Jun proto-oncogene, AP-1 transcription factor subunit): S63 up; S73 up
- GSK3B (glycogen synthase kinase 3 beta): S21 up; S9 up
- PPP1R12A (protein phosphatase 1 regulatory subunit 12A): T696 up
- EZR (ezrin): T567 up
- CDK5 (cyclin dependent kinase 5): Y15 up
- ERBB3 (erb-b2 receptor tyrosine kinase 3): Y1289 up
- CREB1 (cAMP responsive element binding protein 1): S133 up
- RELA (RELA proto-oncogene, NF-kB subunit): S276 up; S311 up; S468 up; S529 up
- NFKBIA (NFKB inhibitor alpha): S32 up; S36 up; Y42 up; PMID 20039412, 20032197, 17189827, 17184772, 17178392, 17121845 and 4 more
- IKBKB (inhibitor of nuclear factor kappa B kinase subunit beta): S177 up; S181 up; Y188 up; Y199 up
- ARHGEF2 (Rho/Rac guanine nucleotide exchange factor 2): T679 up
- FOXO3 (forkhead box O3): S253 up
- PTK2 (protein tyrosine kinase 2): Y397 up; Y576 up; Y925 up; PMID 16818654
- TRAF2 (TNF receptor associated factor 2): S11 up; S55 up; T117 up
- PAK1 (p21 (RAC1) activated kinase 1): T212 up; T423 up
- IRS1 (insulin receptor substrate 1): S1101 up; S270 up; S307 up; S636 up; S639 up
- DOK1 (docking protein 1): S443 up; S450 up
- STAT3 (signal transducer and activator of transcription 3): Y705 up
- EIF4EBP1 (eukaryotic translation initiation factor 4E binding protein 1): S65 up
- MAPK8 (mitogen-activated protein kinase 8): T183 up; Y185 up
- ATF2 (activating transcription factor 2): T71 up

Proteins with sites that go down (1):
- RGS7 (regulator of G protein signaling 7): S434 down
